Relations of Homo sapiens ARSK in curated interaction databases, through Pathway Commons

ARSK interacts with ALPP (BioGRID) [PMID 33961781]; ART3 (BioGRID) [PMID 26186194, 28514442]; ATG2B (BioGRID) [PMID 33961781]; BAGE2 (BioGRID) [PMID 33961781]; BRICD5 (BioGRID) [PMID 33961781]; BST1 (BioGRID) [PMID 33961781]; BTLA (BioGRID) [PMID 33961781]; BTNL2 (BioGRID) [PMID 33961781]; C1QB (BioGRID) [PMID 33961781]; C1QTNF7 (BioGRID) [PMID 33961781]; C1orf54 (BioGRID) [PMID 33961781]; CANX (BioGRID) [PMID 33961781, 35271311]; CEACAM8 (BioGRID) [PMID 33961781]; CLEC12B (BioGRID) [PMID 33961781]; CLGN (BioGRID) [PMID 33961781]; CST5 (BioGRID) [PMID 33961781]; CST9L (BioGRID) [PMID 33961781]; CYB5D2 (BioGRID) [PMID 33961781]; DDX39A (BioGRID) [PMID 32393512]; DEFA1 (IntAct/BioGRID) [PMID 28514442]; DEFA1B (IntAct/BioGRID) [PMID 28514442]; DEFB109B (BioGRID) [PMID 33961781]; DNAJB9 (BioGRID) [PMID 33961781]; DPEP2 (IntAct/BioGRID) [PMID 28514442]; EDDM3B (BioGRID) [PMID 33961781].
ARSK interacts with EDN3 (BioGRID) [PMID 33961781]; ELSPBP1 (BioGRID) [PMID 33961781]; ERLIN2 (BioGRID) [PMID 26186194]; FBXO2 (BioGRID) [PMID 33961781]; FBXO6 (BioGRID) [PMID 32409323, 33961781]; FIBIN (BioGRID) [PMID 33961781]; FKBP14 (BioGRID) [PMID 33961781]; FSTL4 (BioGRID) [PMID 33961781]; GGH (BioGRID) [PMID 33961781]; GIP (BioGRID) [PMID 33961781]; GPIHBP1 (BioGRID) [PMID 33961781]; HSPA5 (BioGRID) [PMID 33961781]; IL5RA (BioGRID) [PMID 33961781]; INSL5 (IntAct/BioGRID) [PMID 28514442, 33961781]; ISLR (IntAct/BioGRID) [PMID 26186194, 28514442, 33961781]; KLK2 (BioGRID) [PMID 33961781]; LACRT (IntAct/BioGRID) [PMID 28514442, 33961781]; LCN6 (BioGRID) [PMID 33961781]; LGI1 (BioGRID) [PMID 33961781]; LIPG (BioGRID) [PMID 33961781]; LLCFC1 (BioGRID) [PMID 33961781]; LMAN2L (IntAct/BioGRID) [PMID 28514442, 33961781]; LY6H (BioGRID) [PMID 33961781]; LY86 (BioGRID) [PMID 33961781]; LYZL1 (IntAct/BioGRID) [PMID 28514442, 33961781].
ARSK interacts with MESD (BioGRID) [PMID 33961781]; MFAP4 (BioGRID) [PMID 33961781]; NAAA (IntAct/BioGRID) [PMID 26186194, 28514442, 33961781]; NCR3 (BioGRID) [PMID 33961781]; PDGFRA (BioGRID) [PMID 33961781]; PI15 (BioGRID) [PMID 33961781]; PLAUR (IntAct/BioGRID) [PMID 26186194, 28514442, 33961781]; PON2 (IntAct/BioGRID) [PMID 26186194, 28514442, 33961781]; PRG2 (BioGRID) [PMID 33961781]; PRG3 (IntAct/BioGRID) [PMID 28514442]; PRSS2 (BioGRID) [PMID 33961781]; PRSS37 (IntAct/BioGRID) [PMID 28514442]; PSCA (BioGRID) [PMID 33961781]; PTCH1 (IntAct/BioGRID) [PMID 26186194, 28514442, 33961781]; PTPRK (IntAct/BioGRID) [PMID 26186194, 28514442, 33961781]; RLN1 (BioGRID) [PMID 33961781]; S100P (BioGRID) [PMID 33961781]; SCGB1D1 (IntAct/BioGRID) [PMID 28514442, 33961781]; SCGB1D4 (IntAct/BioGRID) [PMID 28514442, 33961781]; SCGB2A1 (BioGRID) [PMID 33961781]; SCGB2A2 (IntAct/BioGRID) [PMID 28514442, 33961781]; SDF2L1 (BioGRID) [PMID 33961781]; SIAE (IntAct/BioGRID) [PMID 26186194, 28514442]; SLAMF1 (IntAct/BioGRID) [PMID 28514442]; SPCS1 (BioGRID) [PMID 33961781].
ARSK interacts with SPCS2 (BioGRID) [PMID 33961781]; SUMF1 (BioGRID) [PMID 33961781]; SUMF2 (BioGRID) [PMID 33961781]; SUSD4 (IntAct/BioGRID) [PMID 26186194, 28514442, 33961781]; TAFAZZIN (IntAct/BioGRID) [PMID 26186194, 28514442, 33961781]; TGOLN2 (BioGRID) [PMID 35696571]; TMEM106A (BioGRID) [PMID 33961781]; TMEM25 (IntAct/BioGRID) [PMID 26186194, 28514442, 33961781]; TMEM87A (BioGRID) [PMID 33961781]; TNFSF13B (BioGRID) [PMID 26186194]; TRGV3 (BioGRID) [PMID 33961781]; WDR45 (BioGRID) [PMID 33961781]; ZFP36L2 (BioGRID) [PMID 29449217]; ZNF621 (BioGRID) [PMID 33961781].